# vitelliform macular dystrophy

Organism: Caenorhabditis elegans
Source: Alliance of Genome Resources disease annotations
Evidence codes: IEA electronic annotation

A macular degeneration that it is characterized by the disruption of cells in a small area near the center of the retina, the macula and may cause progressive vision loss.

Associated genes (13):
- best-20 (Bestrophin homolog): implicated via orthology, IEA based on Best1 (Mmu)
- best-17 (Bestrophin homolog 17): implicated via orthology, IEA based on Best1 (Mmu)
- best-3 (Bestrophin homolog): implicated via orthology, IEA based on Best1 (Mmu)
- best-18 (Bestrophin homolog;Bestrophin homolog 18): implicated via orthology, IEA based on Best1 (Mmu)
- best-15 (Bestrophin homolog 15): implicated via orthology, IEA based on Best1 (Mmu)
- best-21 (Bestrophin homolog): implicated via orthology, IEA based on Best1 (Mmu)
- best-24 (Bestrophin homolog 24): implicated via orthology, IEA based on BEST1 (Hsa)
- best-1 (Bestrophin homolog 1): implicated via orthology, IEA based on Best1 (Mmu)
- best-2 (Bestrophin homolog 2): implicated via orthology, IEA based on Best1 (Mmu)
- best-5 (Bestrophin homolog 5): implicated via orthology, IEA based on Best1 (Mmu)
- best-7 (Bestrophin homolog): implicated via orthology, IEA based on Best1 (Mmu)
- best-22 (Bestrophin homolog;Bestrophin homolog 22): implicated via orthology, IEA based on Best1 (Mmu)
- best-4 (Bestrophin homolog): implicated via orthology, IEA based on Best1 (Mmu)

Identifier: DOID:0050661
Synonyms: juvenile-onset vitelliform macular dystrophy; vitelliform dystrophy; vitelliform macular dystrophies
Parent terms: is a macular degeneration; is a Hereditary Eye Diseases
